Organism: Homo sapiens
Source: Gene Ontology annotations
Aspect: biological process
Evidence codes: IDA direct assay; IGI genetic interaction

Genes annotated directly (2):
- CAT (catalase): involved in, IDA PMID:18379038
- TXN (thioredoxin): involved in, IGI with PARK7 PMID:22492997

Complexes and other annotated entities (1):
- Catalase complex: involved in, IDA PMID:18379038

GO term: cellular detoxification of hydrogen peroxide
Any process that reduces or removes the toxicity of hydrogen peroxide in a cell. These include transport of hydrogen peroxide away from sensitive areas and to compartments or complexes whose purpose is sequestration.
Identifier: GO:0061692
Parent terms: is a detoxification of hydrogen peroxide; is a cellular oxidant detoxification; part of cellular response to hydrogen peroxide
